Relations of Homo sapiens TUBB2B in curated interaction databases, through Pathway Commons

TUBB2B interacts with ABRAXAS2 (BioGRID) [PMID 33961781]; ACTG1 (BioGRID) [PMID 35831314]; ADAR (IntAct) [PMID 22810585]; AIFM1 (BioGRID) [PMID 33961781]; AKAP7 (BioGRID) [PMID 33961781]; ANAPC4 (BioGRID) [PMID 29549242]; ANKRD26P1 (BioGRID) [PMID 33961781]; ANXA7 (IntAct/BioGRID) [PMID 21900206]; ARL2 (IntAct/BioGRID) [PMID 26186194, 28514442, 33961781]; ARMCX6 (BioGRID) [PMID 33961781]; ASB17 (BioGRID) [PMID 24337577]; ATOH1 (BioGRID) [PMID 27542412]; BAP1 (BioGRID) [PMID 35446349]; BID (IntAct/BioGRID) [PMID 21900206]; BRD4 (BioGRID) [PMID 31239290]; BTF3 (BioGRID) [PMID 33644029]; C3orf52 (BioGRID) [PMID 33961781]; C8orf33 (IntAct/BioGRID) [PMID 21900206]; CABCOCO1 (BioGRID) [PMID 33961781]; CACNA1A (IntAct/BioGRID) [PMID 21078624]; CAPS (IntAct/BioGRID) [PMID 26186194, 28514442, 33961781]; CBL (BioGRID) [PMID 36470425]; CCNF (BioGRID) [PMID 36114006]; CCT2 (IntAct/BioGRID) [PMID 26186194, 28514442, 33961781]; CCT3 (IntAct/BioGRID) [PMID 26186194, 28514442, 33961781].
TUBB2B interacts with CCT6A (IntAct/BioGRID) [PMID 26186194, 28514442]; CCT6B (BioGRID) [PMID 26186194]; CCT7 (BioGRID) [PMID 26186194]; CD1A (BioGRID) [PMID 33961781]; CD81 (BioGRID) [PMID 23463506]; CDC42EP1 (BioGRID) [PMID 33961781]; CDC42SE2 (BioGRID) [PMID 26186194]; CDKN1A (IntAct/BioGRID) [PMID 21900206]; CENPU (IntAct/BioGRID) [PMID 21900206]; CEP250 (BioGRID) [PMID 23443559]; CFTR (IntAct) [PMID 31324722, 36012204]; CLP1 (BioGRID) [PMID 33961781]; CLTC (BioGRID) [PMID 35831314]; CNR2 (IntAct/BioGRID) [PMID 31616248]; COP1 (BioGRID) [PMID 37689310]; CPXCR1 (BioGRID) [PMID 33961781]; CSNK2B (IntAct/BioGRID) [PMID 21900206]; CTBP1 (IntAct) [PMID 31041561]; CUL3 (IntAct/BioGRID) [PMID 21145461]; CUL7 (BioGRID) [PMID 24711643]; CYLD (BioGRID) [PMID 27591049]; DIRAS3 (BioGRID) [PMID 34079125]; DISC1 (IntAct) [PMID 31413325]; DLG4 (IntAct/BioGRID) [PMID 21653829]; DNAJA1 (BioGRID) [PMID 35271311].
TUBB2B interacts with DPP4 (BioGRID) [PMID 34709727]; DTNA (BioGRID) [PMID 33961781]; DUSP16 (IntAct/BioGRID) [PMID 28330616]; EFTUD2 (BioGRID) [PMID 28515276]; EMC2 (BioGRID) [PMID 27342126]; EML1 (IntAct/BioGRID) [PMID 26186194, 28514442, 33961781]; EML2 (IntAct/BioGRID) [PMID 26186194, 28514442, 33961781]; EML3 (BioGRID) [PMID 33961781]; EML4 (IntAct/BioGRID) [PMID 26186194, 28514442, 33961781]; EML6 (IntAct/BioGRID) [PMID 28514442, 33961781]; EPHA4 (IntAct/BioGRID) [PMID 26186194, 28514442, 33961781, 35384245]; FAF1 (BioGRID) [PMID 28443643]; FAM177A1 (BioGRID) [PMID 33961781]; FAS (IntAct/BioGRID) [PMID 26186194, 28514442, 33961781]; FBLN7 (BioGRID) [PMID 33961781]; FBXO6 (BioGRID) [PMID 22268729]; FOS (IntAct) [PMID 20195357]; GABRA1 (BioGRID) [PMID 36030824]; GAN (BioGRID) [PMID 26460568]; GLIPR1L2 (BioGRID) [PMID 33961781]; GMPPB (BioGRID) [PMID 33961781]; GNB2 (BioGRID) [PMID 33961781]; GOLGA2 (BioGRID) [PMID 34079125]; GPR107 (BioGRID) [PMID 33961781]; HDAC6 (BioGRID) [PMID 12606581].
TUBB2B interacts with HEXIM1 (BioGRID) [PMID 29845934]; HIF1AN (IntAct) [PMID 29426014]; HOOK3 (BioGRID) [PMID 28718761]; HSP90AA1 (IntAct/BioGRID) [PMID 21360678]; HSPA5 (BioGRID) [PMID 36042349]; HSPA8 (BioGRID) [PMID 35831314]; IFITM1 (BioGRID) [PMID 34709727]; IFITM3 (BioGRID) [PMID 34709727]; IKBKB (IntAct) [PMID 14743216]; INPPL1 (BioGRID) [PMID 19380743]; ITFG1 (BioGRID) [PMID 25437307]; ITGA4 (BioGRID) [PMID 22623428]; JUN (IntAct) [PMID 25609649]; KCTD13 (BioGRID) [PMID 33961781]; KCTD9 (BioGRID) [PMID 36055981]; KRT17 (BioGRID) [PMID 29859926]; L2HGDH (BioGRID) [PMID 33961781]; L3MBTL1 (IntAct/BioGRID) [PMID 27705803]; LAD1 (BioGRID) [PMID 33961781]; LAMP3 (IntAct/BioGRID) [PMID 28514442]; LARP7 (BioGRID) [PMID 29845934]; LIN28A (IntAct) [PMID 34816099]; LRP1 (IntAct/BioGRID) [PMID 28514442]; LRRK2 (IntAct) [PMID 24275654]; MAP3K1 (IntAct) [PMID 14743216].
TUBB2B interacts with MAP3K14 (IntAct) [PMID 14743216]; MAP3K3 (IntAct) [PMID 14743216]; MAP3K7 (IntAct) [PMID 14743216]; MAPK8 (BioGRID) [PMID 36736316]; MAPRE3 (BioGRID) [PMID 34079125]; MAPT (IntAct) [PMID 26269332, 35063084]; MCM2 (BioGRID) [PMID 25963833]; MCM5 (BioGRID) [PMID 25963833]; MDK (BioGRID) [PMID 10772929]; MEPCE (BioGRID) [PMID 29845934]; METTL22 (BioGRID) [PMID 23349634]; MICB (BioGRID) [PMID 33961781]; MMGT1 (BioGRID) [PMID 27342126]; MOGAT3 (BioGRID) [PMID 33961781]; MYC (BioGRID) [PMID 29467282, 36424410]; MYO10 (IntAct) [PMID 21642953]; NCAPG (BioGRID) [PMID 33961781]; NDST3 (BioGRID) [PMID 33961781]; NEK4 (IntAct/BioGRID) [PMID 25798074]; NEU1 (BioGRID) [PMID 33961781]; NINL (BioGRID) [PMID 26485645]; NME2P1 (BioGRID) [PMID 33961781]; NPHP4 (IntAct/BioGRID) [PMID 26638075]; NR2C2 (BioGRID) [PMID 30463901]; NTRK1 (BioGRID) [PMID 25921289].
TUBB2B interacts with OBSL1 (BioGRID) [PMID 24711643]; OGT (BioGRID) [PMID 32994395]; OSTM1 (BioGRID) [PMID 33961781]; PAK1 (IntAct/BioGRID) [PMID 31980649]; PAXIP1 (BioGRID) [PMID 35831314]; PDHA1 (BioGRID) [PMID 34079125]; PEX14 (IntAct/BioGRID) [PMID 21525035]; PLD2 (BioGRID) [PMID 35007762]; PLD3 (BioGRID) [PMID 35007762]; PLD5 (BioGRID) [PMID 35007762]; PLD6 (BioGRID) [PMID 35007762]; PLEKHA4 (BioGRID) [PMID 31091453]; POTEF (BioGRID) [PMID 33961781]; POU5F1 (BioGRID) [PMID 26687479]; PPEF1 (IntAct/BioGRID) [PMID 28330616]; PPP1R15A (IntAct) [PMID 29109149]; PRDM14 (BioGRID) [PMID 33961781]; PRDM7 (BioGRID) [PMID 33961781]; PRKCI (IntAct/BioGRID) [PMID 31980649]; PRKN (BioGRID) [PMID 35256949, 35509820]; PRPS1 (BioGRID) [PMID 33961781]; PSMD14 (BioGRID) [PMID 30745168]; RAB11A (BioGRID) [PMID 34079125]; RABGGTA (BioGRID) [PMID 33961781]; RBKS (BioGRID) [PMID 33961781].
TUBB2B interacts with RBX1 (BioGRID) [PMID 30349055]; RCHY1 (BioGRID) [PMID 34091597]; RELA (IntAct) [PMID 14743216]; RFFL (BioGRID) [PMID 33961781]; RGS2 (IntAct/BioGRID) [PMID 21900206]; RIN3 (IntAct/BioGRID) [PMID 32552912]; RIPK2 (IntAct) [PMID 14743216]; RIPK3 (IntAct) [PMID 14743216]; RIPK4 (IntAct/BioGRID) [PMID 26972000]; RNF43 (BioGRID) [PMID 35676246]; RPGR (IntAct/BioGRID) [PMID 26638075]; RPL18A (BioGRID) [PMID 33961781]; RPL35 (IntAct/BioGRID) [PMID 21900206]; RPN2 (BioGRID) [PMID 36168628]; RPS15A (BioGRID) [PMID 26344197]; RPS4X (BioGRID) [PMID 26344197]; RSPH1 (IntAct) [PMID 35914814]; SHC1 (BioGRID) [PMID 19380743]; SLC16A11 (IntAct) [PMID 28666119]; SMU1 (BioGRID) [PMID 37689310]; SNRNP70 (BioGRID) [PMID 29802200]; SPACA9 (BioGRID) [PMID 33961781]; SPDL1 (BioGRID) [PMID 30258100]; SPRTN (BioGRID) [PMID 33567341]; TAB1 (IntAct) [PMID 14743216].
TUBB2B interacts with TBCD (IntAct/BioGRID) [PMID 26186194, 28514442, 33961781]; TCP11L1 (IntAct/BioGRID) [PMID 26186194, 28514442, 33961781]; TNFRSF1A (IntAct) [PMID 14743216]; TNFRSF1B (IntAct) [PMID 14743216]; TNIK (IntAct) [PMID 31413325]; TNIP2 (BioGRID) [PMID 27609421]; TPSB2 (IntAct/BioGRID) [PMID 28514442]; TRAF3IP1 (IntAct/BioGRID) [PMID 20391533]; TRAF6 (IntAct) [PMID 14743216]; TRIM25 (BioGRID) [PMID 29117863]; TRIM28 (BioGRID) [PMID 29955894]; TRIM31 (BioGRID) [PMID 34650049]; TRIM67 (BioGRID) [PMID 36215168]; TSEN2 (BioGRID) [PMID 26186194, 33961781]; TTC5 (IntAct/BioGRID) [PMID 26186194, 28514442, 33961781]; TUBA1A (IntAct/BioGRID) [PMID 29568061]; TUBA1B (BioGRID) [PMID 22939629, 35271311]; TUBA1C (BioGRID) [PMID 26344197]; TUBA3E (BioGRID) [PMID 26344197]; TUBA4A (BioGRID) [PMID 26344197]; TUBB1 (IntAct/BioGRID) [PMID 26186194, 28514442, 33961781]; TUBB2A (BioGRID) [PMID 33961781]; TUBB3 (IntAct/BioGRID) [PMID 26186194, 28514442, 33961781]; TUBB4B (BioGRID) [PMID 33961781, 35271311]; TUBB8 (IntAct/BioGRID) [PMID 26186194, 28514442, 33961781].
TUBB2B interacts with UBE3A (IntAct/BioGRID) [PMID 29426014]; UCHL1 (BioGRID) [PMID 32120844]; UFL1 (BioGRID) [PMID 32807901]; UNC93B1 (IntAct/BioGRID) [PMID 30833792]; USP11 (BioGRID) [PMID 33567341]; USP14 (BioGRID) [PMID 30425250]; VCP (BioGRID) [PMID 26344197, 35831314]; WDR46 (BioGRID) [PMID 33961781]; WDR76 (BioGRID) [PMID 31353912]; YWHAE (BioGRID) [PMID 20462248]; ZC2HC1B (BioGRID) [PMID 33961781]; ZMYM4 (BioGRID) [PMID 33961781]; ZNF146 (BioGRID) [PMID 26186194]; ZNF333 (BioGRID) [PMID 33961781].
TUBB2B is in a complex with ACTG1 (CORUM) [PMID 9463375]; CLTC (CORUM) [PMID 9463375]; HSPA8 (CORUM) [PMID 9463375]; PFN1 (CORUM) [PMID 9463375]; VCP (CORUM) [PMID 9463375].